Organism: Mus musculus
Source: Enrichr library MGI Mammalian Phenotype 2017
Set type: genes associated with a phenotype

Genes (15):
- Xdh (xanthine dehydrogenase)
- Nqo1 (NAD(P)H dehydrogenase, quinone 1)
- Bmal1 (basic helix-loop-helix ARNT like 1)
- Gcgr (glucagon receptor)
- Ash1l (ASH1 like histone lysine methyltransferase)
- Mbd5 (methyl-CpG binding domain protein 5)
- Fmo5 (flavin containing monooxygenase 5)
- Tns2 (tensin 2)
- Lmna (lamin A)
- Pdyn (prodynorphin)
- Plvap (plasmalemma vesicle associated protein)
- G0s2 (G0/G1 switch gene 2)
- Lypd3 (Ly6/Plaur domain containing 3)
- Sh3pxd2b (SH3 and PX domains 2B)
- Pck1 (phosphoenolpyruvate carboxykinase 1, cytosolic)

Gene list: MP:0008853 decreased abdominal adipose tissue amount
